Organism: Xenopus laevis
Source: Alliance of Genome Resources disease annotations
Evidence codes: IEA electronic annotation

Associated genes (2):
- hoxd13.S (homeobox D13 S homeolog): implicated via orthology, IEA based on HOXD13 (Hsa)
- hoxd13.L (homeobox D13 L homeolog): implicated via orthology, IEA based on HOXD13 (Hsa)

Disease: syndactyly type 5
A syndactyly characterized by postaxial syndactyly of the hands and feet associated with metacarpal and metatarsal fusion typically affecting the 4th and 5th or the 3rd and 4th digits that has material basis in heterozygous mutation in the HOXD13 gene on chromosome 2q31.1.
Identifier: DOID:0111819
Synonyms: SDTY5; syndactyly type V; syndactyly with associated metacarpal and metatarsal fusion; syndactyly with metacarpal and metatarsal fusion
Parent terms: is a autosomal dominant disease; is a syndactyly
